Organism: Escherichia coli K-12 MG1655
Source: iModulonDB, dataset modulome
Method: independent component analysis of an RNA expression compendium
Expression variance explained: 0.89%

Member genes:
- metQ (b0197): L-methionine/D-methionine ABC transporter membrane anchored binding protein [Inorganic ion transport and metabolism]
- metI (b0198): L-methionine/D-methionine ABC transporter membrane subunit [Inorganic ion transport and metabolism]
- metN (b0199): L-methionine/D-methionine ABC transporter ATP binding subunit [Inorganic ion transport and metabolism]
- mmuP (b0260): S-methyl-L-methionine transporter [Amino acid transport and metabolism]
- mmuM (b0261): homocysteine S-methyltransferase [Amino acid transport and metabolism]
- hcxA (b0599): hydroxycarboxylate dehydrogenase A [Energy production and conversion]
- ybdL (b0600): methionine-oxo-acid transaminase, PLP-dependent [Amino acid transport and metabolism]
- metK (b2942): methionine adenosyltransferase [Coenzyme transport and metabolism]
- metC (b3008): cystathionine beta-lyase/L-cysteine desulfhydrase [Amino acid transport and metabolism]
- metR (b3828): DNA-binding transcriptional dual regulator MetR [Transcription]
- metE (b3829): cobalamin-independent homocysteine transmethylase [Amino acid transport and metabolism]
- yiiX (b3937): putative lipid binding hydrolase [Function unknown]
- metJ (b3938): DNA-binding transcriptional repressor MetJ [Transcription]
- metB (b3939): O-succinylhomoserine(thiol)-lyase/O-succinylhomoserine lyase [Amino acid transport and metabolism]
- metL (b3940): fused aspartate kinase/homoserine dehydrogenase 2 [Amino acid transport and metabolism]
- metF (b3941): 5,10-methylenetetrahydrofolate reductase [Amino acid transport and metabolism]
- metA (b4013): homoserine O-succinyltransferase [Amino acid transport and metabolism]

iModulon: Methionine iModulon
Regulator: MetJ
Function: Methionine transport and biosynthesis
Category: Amino Acid Metabolism
Overlap with the known regulon: precision 65%, recall 73%
